SB-277011
Homo sapiens, Probes & Drugs

Targets (6):
- DRD2 (dopamine receptor D2): biochemical pActivity 6.4; cellular pActivity 6.15
- DRD3 (dopamine receptor D3): antagonist; biochemical pActivity 8.0; cellular pActivity 8.09
- HRH1 (histamine receptor H1): biochemical pActivity 6.2
- HTR1D (5-hydroxytryptamine receptor 1D): antagonist; biochemical pActivity 5.8
- HTR2B (5-hydroxytryptamine receptor 2B): antagonist; biochemical pActivity 5.9
- KCNH2 (potassium voltage-gated channel subfamily H member 2): biochemical pActivity 5.7; cellular pActivity 6.17
